Organism: Dictyostelium discoideum
Source: Gene Ontology annotations
Aspect: molecular function
Evidence codes: IEA electronic annotation

Genes annotated directly: enables, IEA (5):
- DDB_G0281133 (hypothetical protein)
- DDB_G0282855 (hypothetical protein)
- fumH (fumarate hydratase)
- mocos (molybdenum cofactor sulfurase)
- prpD (hypothetical protein)

Further genes annotated to more specific terms (108):
acaA, acgA, acmsd, aco1, aco2, acrA, amd1, apnB, auh, cahA, ccbl, cchl, coq4, cysA, cysB, DDB_G0268118, DDB_G0268496, DDB_G0270028, DDB_G0270726, DDB_G0271904, DDB_G0273017, DDB_G0273081, DDB_G0273343, DDB_G0273777, DDB_G0273787,
DDB_G0274643, DDB_G0276503, DDB_G0277245, DDB_G0278113, DDB_G0278683, DDB_G0278993, DDB_G0279015, DDB_G0279131, DDB_G0280019, DDB_G0280445, DDB_G0281965, DDB_G0282337, DDB_G0282903, DDB_G0283015, DDB_G0283721, DDB_G0283723, DDB_G0284915, DDB_G0285259, DDB_G0285969, DDB_G0286443, DDB_G0286727, DDB_G0286833, DDB_G0287723, DDB_G0288299, DDB_G0288305,
DDB_G0289551, DDB_G0290089, DDB_G0290557, DDB_G0290799, DDB_G0290857, DDB_G0291450, DDB_G0291800, DDB_G0292402, DDB_G0292748, DDB_G0293354, DDB_G0293840, DDB_G0294627, DDB_G0295845, ddcA, ddcB, ddiA, echs1, enoA, enoB, fahd1, fba, fol1, ftcd, gadA, gadB,
gcA, gloA, gmd, hal, hemB, hemD, hemE, hemH, hmgL, malA, mfeA, mfeB, mocs1, mvd, odc, ogg1, pah, pcbd, pckA, PFP1, polB, ppcdc, ptsA, purB, purC/E,
pyr56, sds, sgcA, sglA, sglB, srr, tgds, uroc1

GO term: lyase activity
Catalysis of the cleavage of C-C, C-O, C-N and other bonds by other means than by hydrolysis or oxidation, or conversely adding a group to a double bond. They differ from other enzymes in that two substrates are involved in one reaction direction, but only one in the other direction. When acting on the single substrate, a molecule is eliminated and this generates either a new double bond or a new ring.
Identifier: GO:0016829
Parent terms: is a catalytic activity
Child terms with annotated genes: protoporphyrin ferrochelatase activity (1); carbon-carbon lyase activity (38); carbon-oxygen lyase activity (40); carbon-nitrogen lyase activity (13); carbon-sulfur lyase activity (7); carbon-halide lyase activity (1); phosphorus-oxygen lyase activity (12)
